PMC10559578__F2
Homo sapiens, Harmonizome dataset PFOCR Pathway Figure Associations 2024

Production of IL-1B and its transduction signaling pathway (Pathway Figure Optical Character Recognition, )

Study: PMC10559578
Link: https://pfocr.wikipathways.org/figures/PMC10559578__F2.html
Set type: pathway
Association: protein-pathway associations extracted from figures in published literature
Measurement: association by literature curation

Genes (8):
GSDMD, IRAK1, IRAK4, MYD88, NLRP3, TAB2, TRAF6, TXNIP
